Organism: Homo sapiens
Source: Harmonizome dataset HMDB Metabolites of Enzymes
Set type: metabolite
Association: protein-metabolite associations by manual literature curation
Measurement: association by literature curation

Genes (34):
- APOA1 (apolipoprotein A1)
- APOA4 (apolipoprotein A4)
- APOA5 (apolipoprotein A5)
- APOB (apolipoprotein B)
- APOC3 (apolipoprotein C3)
- APOE (apolipoprotein E)
- CD36 (CD36 molecule (CD36 blood group))
- CEL (carboxyl ester lipase)
- CES1 (carboxylesterase 1)
- CETP (cholesteryl ester transfer protein)
- CPT1A (carnitine palmitoyltransferase 1A)
- CPT1B (carnitine palmitoyltransferase 1B)
- CPT2 (carnitine palmitoyltransferase 2)
- DGAT1 (diacylglycerol O-acyltransferase 1)
- DGAT2 (diacylglycerol O-acyltransferase 2)
- LIPA (lipase A, lysosomal acid type)
- LIPC (lipase C, hepatic type)
- LIPE (lipase E, hormone sensitive type)
- LIPF (lipase F, gastric type)
- LIPG (lipase G, endothelial type)
- LPL (lipoprotein lipase)
- MGLL (monoglyceride lipase)
- MOGAT1 (monoacylglycerol O-acyltransferase 1)
- MOGAT2 (monoacylglycerol O-acyltransferase 2)
- MOGAT3 (monoacylglycerol O-acyltransferase 3)
- MTTP (microsomal triglyceride transfer protein)
- P4HB (prolyl 4-hydroxylase subunit beta)
- PLB1 (phospholipase B1)
- PNLIP (pancreatic lipase)
- PNLIPRP1 (pancreatic lipase related protein 1)
- PNLIPRP2 (pancreatic lipase related protein 2 (gene/pseudogene))
- PNPLA3 (patatin like domain 3, 1-acylglycerol-3-phosphate O-acyltransferase)
- PNPLA4 (patatin like domain 4, phospholipase and triacylglycerol lipase)
- SLC27A1 (solute carrier family 27 member 1)

Gene list: TG(24:1(15Z)/20:5(5Z,8Z,11Z,14Z,17Z)/20:3n6)
Link: http://www.hmdb.ca/metabolites/HMDB52337
